Organism: Mus musculus
Source: Alliance of Genome Resources disease annotations
Evidence codes: IEA electronic annotation

Associated genes (1):
- Gsr (glutathione reductase): marker via orthology, IEA based on Gsr (Rno)

Disease: hemorrhagic cystitis
A cystitis that is characterized by dysuria, hematuria and hemorrhage located in the lower urinary tract.
Identifier: DOID:0050859
Parent terms: is a cystitis
